# Leukemia_Tavolaro10_56genes

Organism: Homo sapiens
Source: GeneSigDB
Tissue: Leukemia
Study organism: Human
Platform: affy_U133Plus2
Source paper: PMID 20036005, Table31

Table 3. PK genes highly and specifically expressed in CLL. Genes are ordered on the basis of the proteins? family. Abbreviations: S/TRK: serine?threonine kinase; TK: tyrosine kinase; Janus K: janus kinase. * Genes highly expressed in all the CLL sets analyzed; p-value <E?10 are reported as 0.

Genes (53):
- AC068353.1
- BLK (BLK proto-oncogene, Src family tyrosine kinase)
- BMPR2 (bone morphogenetic protein receptor type 2)
- CAMK2D (calcium/calmodulin dependent protein kinase II delta)
- CASK (calcium/calmodulin dependent serine protein kinase)
- CDK10 (cyclin dependent kinase 10)
- CDK12 (cyclin dependent kinase 12)
- CDK13 (cyclin dependent kinase 13)
- CDK14 (cyclin dependent kinase 14)
- CDKL1 (cyclin dependent kinase like 1)
- CLK2 (CDC like kinase 2)
- CLK4 (CDC like kinase 4)
- CSK (C-terminal Src kinase)
- CSNK1G3 (casein kinase 1 gamma 3)
- DYRK1B (dual specificity tyrosine phosphorylation regulated kinase 1B)
- DYRK4 (dual specificity tyrosine phosphorylation regulated kinase 4)
- FGR (FGR proto-oncogene, Src family tyrosine kinase)
- GRK3 (G protein-coupled receptor kinase 3)
- GRK6 (G protein-coupled receptor kinase 6)
- JAK1 (Janus kinase 1)
- JAK2 (Janus kinase 2)
- JAK3 (Janus kinase 3)
- LCK (LCK proto-oncogene, Src family tyrosine kinase)
- LYN (LYN proto-oncogene, Src family tyrosine kinase)
- MAP2K4 (mitogen-activated protein kinase kinase 4)
- MAP3K1 (mitogen-activated protein kinase kinase kinase 1)
- MAP3K14 (mitogen-activated protein kinase kinase kinase 14)
- MAP3K2 (mitogen-activated protein kinase kinase kinase 2)
- MAP3K8 (mitogen-activated protein kinase kinase kinase 8)
- MAP3K9 (mitogen-activated protein kinase kinase kinase 9)
- MAP4K1 (mitogen-activated protein kinase kinase kinase kinase 1)
- MINK1 (misshapen like kinase 1)
- NEK3 (NIMA related kinase 3)
- NEK8 (NIMA related kinase 8)
- PASK (PAS domain containing serine/threonine kinase)
- PDPK1 (3-phosphoinositide dependent protein kinase 1)
- PIM2 (Pim-2 proto-oncogene, serine/threonine kinase)
- PRKCB (protein kinase C beta)
- PRKD3 (protein kinase D3)
- RIPK3 (receptor interacting serine/threonine kinase 3)
- ROR1 (ROR family WNT receptor 1)
- RPS6KA3 (ribosomal protein S6 kinase A3)
- SKAP1 (src kinase associated phosphoprotein 1)
- SRPK2 (SRSF protein kinase 2)
- STK10 (serine/threonine kinase 10)
- STK17A (serine/threonine kinase 17a)
- STK25 (serine/threonine kinase 25)
- STK4 (serine/threonine kinase 4)
- SYK (spleen associated tyrosine kinase)
- TLK1 (tousled like kinase 1)
- TYK2 (tyrosine kinase 2)
- UHMK1 (U2AF homology motif kinase 1)
- WEE1 (WEE1 G2 checkpoint kinase)
